Organism: Drosophila melanogaster
Source: Gene Ontology annotations
Aspect: biological process
Evidence codes: IBA biological aspect of ancestor; IMP mutant phenotype

Genes annotated directly (2):
- CG15019 (uncharacterized protein): involved in, IBA
- path (pathetic): involved in, IMP PMID:26063572

GO term: dendrite extension
Long distance growth of a single dendrite involved in cellular development.
Identifier: GO:0097484
Parent terms: is a neuron projection extension
